Schizophrenia
Homo sapiens, miEAA, HMDD precursor

microRNAs (59):
- hsa-let-7g
- hsa-mir-103a-1
- hsa-mir-103a-2
- hsa-mir-103b-1
- hsa-mir-103b-2
- hsa-mir-106b
- hsa-mir-122
- hsa-mir-126
- hsa-mir-130b
- hsa-mir-132
- hsa-mir-137
- hsa-mir-144
- hsa-mir-146b
- hsa-mir-15a
- hsa-mir-15b
- hsa-mir-17
- hsa-mir-181b-1
- hsa-mir-181b-2
- hsa-mir-183
- hsa-mir-193a
- hsa-mir-195
- hsa-mir-198
- hsa-mir-206
- hsa-mir-20b
- hsa-mir-212
- hsa-mir-218-1
- hsa-mir-219a-2
- hsa-mir-22
- hsa-mir-23a
- hsa-mir-24-1
- hsa-mir-24-2
- hsa-mir-2682
- hsa-mir-26b
- hsa-mir-29a
- hsa-mir-29b-1
- hsa-mir-29c
- hsa-mir-30a
- hsa-mir-30b
- hsa-mir-30d
- hsa-mir-30e
- hsa-mir-335
- hsa-mir-338
- hsa-mir-346
- hsa-mir-34a
- hsa-mir-432
- hsa-mir-4449
- hsa-mir-449a
- hsa-mir-497
- hsa-mir-652
- hsa-mir-7-1
- hsa-mir-7-2
- hsa-mir-7-3
- hsa-mir-9-1
- hsa-mir-9-2
- hsa-mir-9-3
- hsa-mir-92a-1
- hsa-mir-92a-2
- hsa-mir-92b
- hsa-mir-98
